Organism: Macaca mulatta
Source: Gene Ontology annotations
Aspect: molecular function
Evidence codes: IBA biological aspect of ancestor; IEA electronic annotation

Genes annotated directly (6):
- CPSF3 (cleavage and polyadenylation specific factor 3): enables, IBA; IEA
- DCP2 (decapping mRNA 2): enables, IEA
- PLD3 (phospholipase D family member 3): enables, IEA
- PLD4 (phospholipase D family member 4): enables, IEA
- XRN1 (5'-3' exoribonuclease 1): enables, IEA; IBA
- XRN2 (5'-3' exoribonuclease 2): enables, IEA; IBA

GO term: 5'-3' RNA exonuclease activity
Catalysis of the sequential cleavage of mononucleotides from a free 5' terminus of an RNA molecule.
Identifier: GO:0004534
Synonyms: 5'-3' exoribonuclease activity
Parent terms: is a 5'-3' exonuclease activity; is a RNA exonuclease activity, producing 5'-phosphomonoesters
